Organism: Homo sapiens
Source: Rat Genome Database disease ontology annotations
Evidence codes: IAGP association of genotype and phenotype

Genes annotated directly (1):
- ARID1B (AT-rich interaction domain 1B): IAGP from ClinVar PMID:25533962

Disease: Epiblepharon of Upper Lid
Identifier: DOID:9000221
Synonyms: Epiblepharon of Lower Lid
Parent terms: is a eyelid disease
